Apoptosis suppressors, FerrDb: gene and evidence
Organism: Homo sapiens
Each line gives the evidence, then the gene.

GOBP: negative regulation of apoptotic process [CX3CR1 inhibits Apoptosis; go] -> CX3CR1
GOBP: negative regulation of apoptotic process [SNCA inhibits Apoptosis; go] -> SNCA
GOBP: negative regulation of apoptotic process [NAA15 inhibits Apoptosis; go] -> NAA15
GOBP: negative regulation of apoptotic process [DNAJA3 inhibits Apoptosis; go] -> DNAJA3
GOBP: negative regulation of apoptotic process [NAT8B inhibits Apoptosis; go] -> NAT8B
GOBP: negative regulation of apoptotic process [BMP5 inhibits Apoptosis; go] -> BMP5
GOBP: negative regulation of apoptotic process [TGFB3 inhibits Apoptosis; go] -> TGFB3
GOBP: negative regulation of apoptotic process [IL19 inhibits Apoptosis; go] -> IL19
GOBP: negative regulation of apoptotic process [KDM2B inhibits Apoptosis; go] -> KDM2B
GOBP: negative regulation of apoptotic process [LILRB1 inhibits Apoptosis; go] -> LILRB1
GOBP: negative regulation of apoptotic process [RICTOR inhibits Apoptosis; go] -> RICTOR
GOBP: negative regulation of apoptotic process [LAMTOR5 inhibits Apoptosis; go] -> LAMTOR5
GOBP: negative regulation of apoptotic process [CCR7 inhibits Apoptosis; go] -> CCR7
GOBP: negative regulation of apoptotic process [IVNS1ABP inhibits Apoptosis; go] -> IVNS1ABP
GOBP: negative regulation of apoptotic process [CAST inhibits Apoptosis; go] -> CAST
GOBP: negative regulation of apoptotic process [CAPN3 inhibits Apoptosis; go] -> CAPN3
GOBP: negative regulation of apoptotic process [MAG inhibits Apoptosis; go] -> MAG
GOBP: negative regulation of apoptotic process [SNCB inhibits Apoptosis; go] -> SNCB
GOBP: negative regulation of apoptotic process [PPIA inhibits Apoptosis; go] -> PPIA
GOBP: negative regulation of apoptotic process [TXNDC12 inhibits Apoptosis; go] -> TXNDC12
GOBP: negative regulation of apoptotic process [DDAH2 inhibits Apoptosis; go] -> DDAH2
GOBP: negative regulation of apoptotic process [SNAI1 inhibits Apoptosis; go] -> SNAI1
GOBP: negative regulation of apoptotic process [NFATC4 inhibits Apoptosis; go] -> NFATC4
GOBP: negative regulation of apoptotic process [ARHGDIA inhibits Apoptosis; go] -> ARHGDIA
GOBP: negative regulation of apoptotic process [SIRT1 inhibits Apoptosis; go] -> SIRT1
